Organism: Rattus norvegicus
Source: Alliance of Genome Resources disease annotations
Evidence codes: IEA electronic annotation

Associated genes (1):
- Cyp27a1 (cytochrome P450, family 27, subfamily a, polypeptide 1): implicated via orthology, IEA based on CYP27A1 (Hsa)

Disease: cerebrotendinous xanthomatosis
A xanthomatosis that is characterized by a deficiency in the production of the bile acid, chenodeoxycholic acid that has material basis in homozygous or compound heterozygous mutation in the CYP27A1 gene, which encodes sterol 27-hydroxylase, on chromosome 2q35.
Identifier: DOID:4810
Synonyms: cerebral cholesterinoses; cerebral cholesterinosis; cerebrotendinous xanthomatoses; cholestanol storage disease; CTX; Van Bogaert Scherer Epstein disease
Parent terms: is a lipid metabolism disorder; is a xanthomatosis
